microRNA set: Ubash3b
Species: Mus musculus
Database: miEAA, miRTarBase mature

microRNAs (1):
mmu-miR-181a-5p
